Organism: Mus musculus
Source: MSigDB 2026.2.Mm, Mammalian Phenotype Ontology

Members (564):
Bhlhe40, Dclre1c, Runx2, Pbx1, Adam28, Mettl5, Cog6, Ubd, Zeb1, Il17f, Tmprss6, Cux1, Cdk6, Cstb, Ncr1, Lyg1, Gpatch4, Pepd, Myd88, Nudcd3, Il36g, Tgfb1, Bclaf1, Dicer1, Ewsr1,
Bach2, Il15, Sytl1, Skint2, Stim1, Foxp3, Lbr, Rhoh, Elk4, Grap2, Gon4l, Col10a1, Tcf7, Prss50, Cd70, Id3, Pik3r1, Nlrc5, Pik3cd, Magt1, Irf8, Sirt1, Marchf6, Hbs1l, Slc39a3,
Vdr, Ccl25, Lgals9, Cd8b1, Rassf5, Card11, Crlf2, Rnf168, Wnt1, Gmds, Themis, Lta, Braf, Il27, Dgkz, Tsc22d3, Mdm4, Pou2af1, Fas, Rel, Stat6, Cd3d, Tbk1, H2-M3, Il1r1,
Cbfb, Arhgef4, Rassf2, B2m, Hcn2, Psmb11, Spi1, Cd38, Sh2d1a, Diaph1, Bahd1, Mtor, Atad2b, Ebf1, Tbx21, Hivep3, Dntt, Twsg1, Itga6, Dck, Sema5b, Kitl, Myc, Atp11c, Ppp1r18,
Notch3, Kdelr1, Gimap6, Prkch, Sgpl1, Stat1, Spns2, Cpm, Nkg7, Nr3c1, Ccr2, Il2rg, Usp12, Itpkb, Pcsk1, Cxcl10, Bcl2l11, Apex2, Prkcq, Ccl27a, Klrc1, Foxn1, Ppp3cb, Stat5a, Krtap8-1,
Tmc8, Trp53bp1, Abcg5, Fbxo7, Fos, Runx1, Tox, Il17rb, Snrnp40, Il6, Vps13a, Gt(ROSA)26Sor, Chi3l1, Gabpa, Sp3, Ccr10, Xrcc5, Tespa1, Itgam, Il21, Abcb1a, Siglecg, Siglech, Lig4, Arhgdia,
Apbb1ip, Psmb10, Brd2, Mcm4, Btnl1, Mrc1, Ier3, Cd86, Satb1, Itgb2, Arhgef1, Nlrp1a, Il6st, Gda, Zbtb16, Tmem150b, Cacybp, Hivep2, Cd4, Marchf1, Ube3c, Psme3, Maml1, Bcl11b, Cfap119,
Tarm1, Coro1a, Inpp5d, Fcrl2, Sit1, Arb2a, Il17a, Ccr6, Nup210, B4galt3, Ikzf1, Cimap2, Mir155, Map3k14, Sox13, Cyrib, Npy1r, Zfp574, Xbp1, Ep300, Bmf, Mmp19, Nfkb1, Il1rl2, Cd84,
Nlk, Cd47, Gpr15, Il2rb, Itfg2, Cd247, Fam234b, Ccl5, Tdp2, Irf2, Lyst, Tpp2, Lat, Itk, Pik3cg, Trbv14, Serf1, Ccnd3, Cd1d1, E2f4, Pla2g10, Il13, Prss54, Lcp2, Rag2,
Il21r, Atf2, Bcl10, Cd28, Sting1, Arpc1b, Jak3, Ctla4, Asxl1, Pdcd1, Cd27, Ikbkb, Pcgf2, Dnmt3b, E2f1, Grk6, Dcaf15, Lair1, Tacc3, Il4ra, Pnp, Aff1, Cd5, Mgat2, Wrnip1,
Fads1, Bcl3, Rorc, Fli1, Nhej1, Il23a, Sgsm1, Klrk1, Slc1a5, H2ax, Id2, Ruvbl2, Rasal3, Lancl2, Zranb1, Ada, 9430015G10Rik, Irf1, Kmt2e, Arhgef6, Arid5b, Kit, Ccr7, Mcl1, Cbl,
Tusc2, Ifngr1, Mertk, Cd3e, Sox8, Ppm1d, Nfatc1, Tnfsf13b, Sell, Gper1, Myct1, Lama2, Parl, Nfe2l2, Dnajc11, Prr7, Carmil2, Pip4k2c, Fyn, Serpina3g, Lepr, Hcst, Cycs, Il7r, Cadm1,
Tap2, Gata3, St8sia1, Nub1, Chst3, Cd69, Dph6, Rap1gds1, Dock2, Gpr15lg, Rpl22, Ptpn2, Ndst3, Ltbr, Tnfrsf1b, Sppl2a, Icos, Arhgap45, Prss57, H2-Aa, Rfx5, Nrbp1, Gimap3, Gm5148, Cxcl16,
Vav1, Ncf2, Cyld, Traj18, Syk, Abcg8, Esr1, Crbn, Ciita, Sharpin, Rad50, Scmh1, Phf20, Lck, P2rx5, Rras2, AA467197, Btnl6, Cd44, Aire, Itgad, Il5ra, Rnf8, Tcirg1, Dll1,
St14, Nup98, Ociad1, Pole3, Brpf1, Cacnb4, Mefv, Tap1, Prdm11, Bcl6b, Gimap1, Usp17lc, Ccr9, H2-K1, Cd74, Nckap1l, Tle4, Pdcd1lg2, Ptprc, Arhgdib, Galnt1, Tcf12, H2-Ab1, Bcl11a, Nbn,
Cd40lg, Aldh2, Zbtb1, Pgm3, Lmbr1l, Fyb1, Sash3, Ccr1, H2-Q10, Ptcra, Traj33, Ercc6l2, Tnfrsf9, Nkx2-3, Tmem127, Stat5b, Trappc9, Mdm2, Agk, Gpr83, Nek8, Rela, Ccl19, Mavs, Cd5l,
Arid4a, Il2, Abl1, Casp3, Socs4, Pld4, Elf4, Msi2, Mkrn2, Crip3, 1700016L21Rik, Pla2g6, Parp1, Tnf, Zbtb7b, Psmb9, Relb, Kat6a, Traf3, Zfp335, Serpini2, Klf13, Hax1, Bmi1, Hmgb1,
Txnip, Cd3g, Casp8, Pax1, Itgal, Rag1, Copa, Flt3, Mgl2, Ing1, Zc3h12c, Ebi3, Rwdd1, Irf5, Bcl2, Pole4, Mapk3, Cyp27b1, Batf3, Sirt6, Cxcr2, Pdia6, Hnrnpll, Ifitm1, Asah1,
Sirpa, Cd274, Batf, Bcl6, Ccl21a, Nfkbia, Rac2, Traf2, Ncaph2, Atm, Jak1, Cd8a, Trim56, Hr, Flt3l, Gimap5, Xcl1, Mfng, Prkdc, Pknox1, Il17c, H2-DMa, Il7, Il25, Clpp,
Patz1, Sema4d, Xrcc6, Htra2, Il15ra, Ets1, Tmc6, Tcf3, Dmtf1, Gfi1, Cmtm4, Tmem126a, Ctsl, Babam1, Zdhhc2, Itga4, Traf3ip3, Notch1, Itgae, Urah, Tapbp, Socs1, Mfsd2b, Gpr18, Cd83,
Sik3, Paxx, Parvb, Ikbkg, Lyn, Apc, Slfn2, Bcl2l1, Klhl6, Ccdc88b, Samd3, Polg, Msn, Elmo1, Dele1, Stat2, Fnip1, Shcbp1, Dock8, Wnt4, Wipf1, Ighm, Kras, Rasgrp1, Dsg3,
Tnfsf15, Lep, Was, Hrh1, Zap70, Stk17b, Zscan10, Nfatc2ip, Rasa3, Ap1g1, Lrrc8a, Myb, Lrfn2, Zfp683, Crebbp, Ticam1, Duoxa2, Itgb7, Cxcr4, Asb7, Stat3, Rigi, Mir125a, Eomes, Nfkb2,
Col7a1, Acp2, Thbs1, Cd79a, Havcr2, Trgc1, Pclaf, Ripk1, Ptpn6, Ctsd, Dkc1, Jag2, Arid5a, Stk4

Set: MP_DECREASED_T_CELL_NUMBER
fewer than normal T cell numbers
Exact source: MP:0005018
